cadherin binding
Mus musculus, miEAA, miRPathDB GO Molecular function mature

microRNAs (2):
- mmu-miR-1904
- mmu-miR-544-3p
